Organism: Homo sapiens
Source: GenCC gene-disease validity submissions

Genes (1):
- CASR (calcium sensing receptor): limited (autosomal dominant, Labcorp Genetics (formerly Invitae)) PMID:18756473 PMID:20798521

Shown not to apply (1):
- CASR : refuted evidence (unknown, Natera)

Disease: epilepsy, idiopathic generalized, susceptibility to, 8
Identifier: MONDO:0013032
